SLC9A9-AS1
Homo sapiens, Enrichr library lncHUB lncRNA Co-Expression

Set type: genes whose expression correlates most with the named gene across public RNA-seq samples
Resource: https://amp.pharm.mssm.edu/lnchub/

Genes (100):
ADAM20, AGO3, ANKAR, ANKRD36, ANKRD36B, ANKRD44, ANKRD61, ATAD2B, ATM, ATXN3L, BAZ2B, BDP1, BIRC6, C11orf65, CD226, CD300E, CYBB, DDHD1, DDI1, DICER1, DMXL2, ETDC, FYB1, GCNT7, GDAP2,
GPR18, GPR52, GPR82, HAPSTR1, HELZ, HERC4, INO80D, JMJD1C, KIAA0825, KMT2C, MAP3K2, MARCHF1, MBD5, N4BP2L2, NABP1, NAIP, NOTCH2NLA, NSUN3, OCLM, OR1L6, OR52E4, OR52E5, OR52E6, OR52E8, OR52K2,
OR52N1, OR52N5, OR56B1, PHC3, POU5F2, RC3H1, REL, RICTOR, SCLT1, SETX, SFT2D2, SHPRH, SLC7A11, SLFN12L, SPATA31G1, SPDYE1, SPDYE16, SPDYE2, SPDYE2B, SPDYE5, SUMO4, TAS2R13, TAS2R19, TAS2R20, TAS2R3,
TAS2R30, TAS2R31, TAS2R4, TAS2R43, TAS2R46, TAS2R50, TET2, TLR1, TLR6, TLR8, TMPPE, TNRC6B, TYW5, UBN2, USP45, VPS13B, VPS13C, WDPCP, WDR74, XRN1, ZBTB37, ZNF407, ZNF451, ZNF460, ZNF484
